regulation of reactive oxygen species metabolic process
Macaca mulatta, Gene Ontology annotations

Any process that modulates the frequency, rate or extent of reactive oxygen species metabolic process.

Identifier: GO:2000377
Synonyms: regulation of reactive oxygen species metabolism; regulation of ROS metabolic process
Parent terms: is a regulation of metabolic process
Regulates: regulates reactive oxygen species metabolic process
Child terms with annotated genes: regulation of hydrogen peroxide metabolic process (7); regulation of superoxide metabolic process (15); regulation of reactive oxygen species biosynthetic process (23); negative regulation of reactive oxygen species metabolic process (21); positive regulation of reactive oxygen species metabolic process (38)
Aspect: biological process
Evidence codes: IBA biological aspect of ancestor; IEA electronic annotation

Genes annotated directly (2):
- COQ7 (coenzyme Q7, hydroxylase): involved in, IBA
- PID1 (phosphotyrosine interaction domain containing 1): involved in, IEA; IBA

Genes annotated directly: involved in, IEA (13):
- BCO2 (beta-carotene oxygenase 2)
- CYP1B1 (cytochrome P450 family 1 subfamily B member 1)
- EIF6 (eukaryotic translation initiation factor 6)
- FOXM1 (forkhead box M1)
- LRRK2 (leucine rich repeat kinase 2)
- PARL (presenilin associated rhomboid like)
- PDK3 (pyruvate dehydrogenase kinase 3)
- PINK1 (PTEN induced kinase 1)
- PRKN (parkin RBR E3 ubiquitin protein ligase)
- RIPK1 (receptor interacting serine/threonine kinase 1)
- RNF41 (ring finger protein 41)
- STK17A (serine/threonine kinase 17a)
- TNF (tumor necrosis factor)

Further genes annotated to more specific terms (65):
- THBS1 (thrombospondin 1)
- ABCD2 (ATP binding cassette subfamily D member 2)
- PIKFYVE (phosphoinositide kinase, FYVE-type zinc finger containing)
- RHOA (ras homolog family member A)
- CD36 (CD36 molecule)
- ITGAM (integrin subunit alpha M)
- DUOXA1 (dual oxidase maturation factor 1)
- DUOXA2 (dual oxidase maturation factor 2)
- PARK7 (Parkinsonism associated deglycase)
- COXFA4L2 (cytochrome c oxidase hypoxia associated subunit FA4L2)
- ALOX5 (arachidonate 5-lipoxygenase)
- MAP3K7 (mitogen-activated protein kinase kinase kinase 7)
- DCXR (dicarbonyl and L-xylulose reductase)
- PAX2 (paired box 2)
- CYBA (cytochrome b-245 alpha chain)
- ADGRB1 (adhesion G protein-coupled receptor B1)
- CCN6 (cellular communication network factor 6)
- PAGE4 (PAGE family member 4)
- SOD1 (superoxide dismutase 1)
- MYCN (MYCN proto-oncogene, bHLH transcription factor)
- PLIN5 (perilipin 5)
- NOXA1 (NADPH oxidase activator 1)
- CDKN1A (cyclin dependent kinase inhibitor 1A)
- GADD45A (growth arrest and DNA damage inducible alpha)
- ATP7A (ATPase copper transporting alpha)
- PON3 (paraoxonase 3)
- GRB2 (growth factor receptor bound protein 2)
- ITGB2 (integrin subunit beta 2)
- TP53 (tumor protein p53)
- ABCD1 (ATP binding cassette subfamily D member 1)
- SNCA (synuclein alpha)
- ZNF205 (zinc finger protein 205)
- F2RL1 (F2R like trypsin receptor 1)
- HDAC6 (histone deacetylase 6)
- TLR6 (toll like receptor 6)
- TLR4 (toll like receptor 4)
- TSPO (translocator protein)
- CLEC7A (C-type lectin domain containing 7A)
- F2 (coagulation factor II, thrombin)
- TGFBR2 (transforming growth factor beta receptor 2)
- SIRT2 (sirtuin 2)
- GCH1 (GTP cyclohydrolase 1)
- PDGFRB (platelet derived growth factor receptor beta)
- SYK (spleen associated tyrosine kinase)
- HIF1A (hypoxia inducible factor 1 subunit alpha)
- LOC711440 (aldo-keto reductase family 1 member C3)
- AGT (angiotensinogen)
- PDGFB (platelet derived growth factor subunit B)
- ARG2 (arginase 2)
- MAPK14 (mitogen-activated protein kinase 14)
- INS (insulin)
- PRKCD (protein kinase C delta)
- ZC3H12A (zinc finger CCCH-type containing 12A)
- ATOX1 (antioxidant 1 copper chaperone)
- SIRT5 (sirtuin 5)
- UCP1 (uncoupling protein 1)
- AKR1C1 (aldo-keto reductase family 1, member C1 (dihydrodiol dehydrogenase 1; 20-alpha (3-alpha)-hydroxysteroid dehydrogenase))
- BRCA1 (BRCA1 DNA repair associated)
- SPHK2 (sphingosine kinase 2)
- MMP3 (matrix metallopeptidase 3)
- TGFB1 (transforming growth factor beta 1)
- VDAC1 (voltage dependent anion channel 1)
- NFE2L2 (NFE2 like bZIP transcription factor 2)
- CRP (C-reactive protein)
- HVCN1 (hydrogen voltage gated channel 1)
